Organism: Rattus norvegicus
Source: Rat Genome Database disease ontology annotations
Evidence codes: ISO sequence orthology

Genes annotated directly (3):
- Fn1 (fibronectin 1): ISO from ClinVar PMID:25741868
- Mtor (mechanistic target of rapamycin kinase): ISO from ClinVar PMID:25741868
- Rho (rhodopsin): ISO from ClinVar PMID:10967073

Further genes annotated to more specific terms (4):
- Efemp1 (EGF-like fibulin extracellular matrix protein 1)
- Mfrp (membrane frizzled-related protein)
- C1qtnf5 (C1q and TNF related 5)
- Prph2 (peripherin 2)

Disease: optic disk drusen
Optic disk bodies composed primarily of acid mucopolysaccharides that may produce pseudopapilledema (elevation of the optic disk without associated INTRACRANIAL HYPERTENSION) and visual field deficits. Drusen may also occur in the retina (see RETINAL DRUSEN). (Miller et al., Clinical Neuro-Ophthalmology, 4th ed, p355)
Identifier: DOID:13561
Synonyms: drusen of optic disc; optic disc drusen; Optic Disk Drusens; optic nerve drusen; optic nerve head drusen
Parent terms: is a optic nerve disease
Child terms with annotated genes: Doyne honeycomb retinal dystrophy (2); isolated microphthalmia 5 (2)
